Organism: Homo sapiens
Source: Enrichr library Rummagene signatures
Set type: gene sets mined from supplementary tables of open-access papers
Resource: https://rummagene.com/

Labelled up (29):
- ADAMTS16 (ADAM metallopeptidase with thrombospondin type 1 motif 16)
- ATXN7L1 (ataxin 7 like 1)
- AURKC (aurora kinase C)
- CALN1 (calneuron 1)
- COL23A1 (collagen type XXIII alpha 1 chain)
- DGKI (diacylglycerol kinase iota)
- DMXL1 (Dmx like 1)
- EGLN3 (egl-9 family hypoxia inducible factor 3)
- EOMES (eomesodermin)
- EPHA1 (EPH receptor A1)
- FEZF1 (FEZ family zinc finger 1)
- FGFR2 (fibroblast growth factor receptor 2)
- FOXB2 (forkhead box B2)
- FOXP1 (forkhead box P1)
- IL34 (interleukin 34)
- KLHL4 (kelch like family member 4)
- LRRC4C (leucine rich repeat containing 4C)
- PAK3 (p21 (RAC1) activated kinase 3)
- PBX3 (PBX homeobox 3)
- PKDCC (protein kinase domain containing, cytoplasmic)
- PPP1R16B (protein phosphatase 1 regulatory subunit 16B)
- PPP2R2B (protein phosphatase 2 regulatory subunit Bbeta)
- PREX2 (phosphatidylinositol-3,4,5-trisphosphate dependent Rac exchange factor 2)
- SHISA3 (shisa family member 3)
- SLC22A23 (solute carrier family 22 member 23)
- SPOCK2 (SPARC (osteonectin), cwcv and kazal like domains proteoglycan 2)
- TLE1 (TLE family member 1, transcriptional corepressor)
- TMEM132B (transmembrane protein 132B)
- TOX (thymocyte selection associated high mobility group box)

Gene set: PMC9536837-elife-74263-supp7.xlsx-ATAC-RNA Seq integration-UP
Study: PMC9536837
